# PMC5309787-ncomms14262-s18.xlsx-5-FU Mini Classifier PDX-Unnamed 1 STK36

Organism: Homo sapiens
Source: Enrichr library Rummagene kinases
Set type: gene sets mined from supplementary tables of open-access papers
Resource: https://rummagene.com/

Genes (13):
CCR6, DDX43, FTL, GATAD1, HOXD1, L1CAM, MRAP2, MYRIP, PACS2, RHBDL2, SLC9A8, SUPT7L, TNFSF13

Study: PMC5309787
